# ZMYM2 (zinc finger MYM-type containing 2)

Organism: Homo sapiens
Source: ChIP-Atlas target genes
Method: ChIP-seq peaks within 1 kb of the transcription start site, averaged over public experiments; at most 1,000 genes are listed

Genes ranked by mean peak score (1000):
PDE4A, UEVLD, NPAS4, TDRD7, SACK1D, PSMD9, HPD, SPAG4, MRPL45, RNF24, RAB17, CLPB, FUT5, MTRNR2L2, CSTF1, AURKA, XKR7, TPGS2, ZCCHC4, IQSEC3, GPCPD1, ZNF335, ENOSF1, SPOP, RPS14,
P4HA1, ASF1B, AARS2, ADRM1, MTRNR2L8, NEMF, G2E3, STK38L, CBY3, RPL6, NKD1, RPS29, HEATR3, LARP1, C19orf25, RAB14, GSN, TOR1A, LUC7L2, FMC1-LUC7L2, FMC1, FGGY, PSMD14, TCTN3, DYM,
CDIP1, ASGR1, SLC19A3, MIA2, MRPL38, ADPRHL1, SMCO4, PLXNC1, KDM3A, MIS18BP1, SRCIN1, UNKL, TIPARP, TPRA1, MCM2, ZBTB21, RAB37, ARNT, POLR3E, RAC1, RALGAPA1, ZNF391, VKORC1, GTF2H5, NRL,
DCAF11, MARCHF7, UBE4A, XRRA1, SPCS2, ECHDC2, UBFD1, EARS2, CDYL, CLYBL, KIFC3, ZNF346, RIN2, RAD54L2, ESCO1, SLC35D2, HEMK2, CAPG, ZZEF1, CYB5D2, PPP1CB, FAM186A, FBRS, MVK, H4C12,
WDR43, LYPLA2, RANBP3, RBM5, ABCC6, CA5A, RBM25, STX4, SLC7A2, RPS6, RMND5A, HLA-E, STXBP3, MADCAM1, IKZF3, ZNF547, TRAPPC2B, STX16, CDAN1, HECTD1, CYP4V2, ALKBH7, FAHD2A, UBE2L3, CFDP1,
NDUFS7, CBS, NLRX1, NEURL2, CTSA, POLR2D, IL33, CTDSP1, NLRC4, TIA1, HTR5A, AIG1, GPR160, POLG, SMU1, CEP295, HOOK1, WDR36, UMPS, OSGEPL1, SPPL2A, RFC1, RGPD2, RGPD1, NUTM1,
NOP10, FAM117B, TOE1, MUTYH, FBXW5, C8G, MRPL54, APBA3, FAM220A, NADK2, HNRNPLL, GCFC2, ZDHHC12, EXD1, CHP1, CCN1, LZTS3, ANKRD13C, USP35, KCTD21, SLC7A6OS, PRMT7, CFAP36, CCL16, DNAJC5,
GLIS2, CHGB, RRBP1, CORO6, ILRUN, RGPD8, RGPD5, HMGN4, H4C11, KXD1, ISOC2, DEAF1, IFT38, PPP2R5A, TAF1C, C16orf95, JUP, RABEP1, LPIN3, SMYD5, CYP2R1, RGL1, ARPC5, RPS15, BIRC2,
NOC3L, EVI5, GTF2H4, SEMA4B, HDAC2, TXNDC9, H6PD, EIF5B, PIK3R3, PGBD2, RBM4B, CDKL4, ACOX2, DOT1L, TERF2, PPIA, RAB13, MTCL2, FKBP7, FUCA2, ABCA3, PPP1R3C, NR1I3, LEMD3, CCDC117,
ZNF638, NHLRC1, TM9SF1, C2, MGRN1, UBE2Q1, AIP, PLEKHG4, NEU4, TCFL5, IQGAP2, DST, BEND6, PTPN4, HRCT1, ZNF862, EEF1AKMT2, CDC25B, PKMYT1, RMDN2, PIH1D1, THOC1, UTP11, TMEM41A, CPPED1,
XPO6, RANBP2, TMEM170B, MATCAP2, AP2B1, DHDDS, E2F6, PTP4A2, ZFP30, EBAG9, STXBP2, ALDH3A2, TMEM161B, HMGB2, ORC2, NQO2, MOB4, VPS37C, CCDC107, ARHGAP45, RPL36, INTS12, GSTCD, PIKFYVE, FBXO9,
ZNF77, IL1RAP, ATP1A1, DEPDC7, RGPD6, KCTD18, SH3PXD2B, TRPC1, PDE8A, COA3, CNTD1, ANAPC11, ALYREF, TJAP1, KATNA1, CCDC88C, KRCC1, YJU2B, SQSTM1, MGAT4B, RTKN, CDC16, SLC44A1, GTF2H2C_2, GTF2H2,
CELSR3, ZNF555, NSUN5, FBXO4, ZFYVE27, PGAM5, ZNF564, UNC93B1, SOAT1, RFX1, HAAO, DMAC2, ZNF184, TIMM22, CPLX2, VPS29, RAD9B, PCNA, CDC42EP4, TTC23L, POFUT3, WHR1, HIBCH, DXO, ORC5,
JADE2, SH3D19, KDM4B, GRK6, CDKN3, AATF, RAB33B, CASC3, DHX40, USP1, HOMER1, FOXN2, DAGLB, LIME1, SMIM13, IRF5, TMEM179B, PGPEP1, LRP2BP, ANKRD37, EFEMP2, LRRC59, FAM227B, DTWD1, CCDC124,
USP37, OXSR1, COPS4, CNOT9, SEC62, LCLAT1, ELOVL2, ZCCHC3, PCBD2, CNTRL, C5, NOMO3, NOMO1, ZNF764, LTV1, COMT, LOC112694756, ANLN, SNRNP25, RBM28, POLR3K, NGDN, GATAD2A, SULT1A4, SULT1A3,
VPS53, TSLIG3A, NOL7, KDM3B, ASF1A, ARL4A, TUBA1C, TMBIM1, CBX4, ZSCAN30, ISG20, TRIM74, PPM1B, BIRC6, USP36, ODC1, MIPOL1, ISOC1, SYN3, SCFD1, DTD2, TMEM14B, POLE4, SMG8, CENPA,
ZCCHC7, TMEM248, SMC3, SARS2, PDRG1, MRPS12, SECISBP2L, REXO5, ERI2, DRC7, ARHGEF11, TMUB2, SLC25A21, RCL1, PPP1R13L, PLEKHM3, MAPK6, HEXB, USPL1, PHF20, MATR3, HMGB1, ZNF500, VPS16, PCED1A,
TRMT61B, GTF3C3, SEPSECS, PPP2R2A, ANKRD36C, PSMG1, CRYBG1, DLGAP4, PLK1, AP3M2, ELL2, SLBP, MAFG, PMVK, PABPN1, H2BC15, H2AC15, KIF16B, WDR27, VTA1, RNF125, NUP85, NMBR, HPS6, CNPY3,
C6orf120, ASAH1, SLC29A2, ANKRD36, WTAP, SOD2, MZT1, CPQ, BORA, AIFM2, BCL7C, TENT5B, TBL3, PRRC2B, FBXO31, NDUFAB1, KLHL12, HBQ1, CAMLG, LTO1, CD302, PDLIM7, CEP78, RNF149, ELOVL5,
EEF2K, AHCY, ZNF629, FCHO2, ZNF548, POT1, MOB3A, IZUMO4, AKAP10, PCCB, MBNL2, ICE2, AGMAT, DNAH14, ADAMTSL5, TRNP1, SLC25A36, MAZ, DYNLRB1, DDX42, CCDC47, PKLR, NME1-NME2, NME1, RABGGTA,
DENND5B, AK2, UBE2V2, PLIN3, NANP, MIEN1, HIBADH, RIPOR3, PAK4, MDC1, CCNT1, OPA1, DNAJC22, NUF2, EEA1, HPS1, MAFK, GTF2H2C, SLC45A4, RNF130, PANK2, TIGD1, RPL31, RCCD1, MTOR,
MED23, EIF4E2, IFT70B, PLD6, BCAS1, ABT1, SESTD1, PMS1, ORMDL1, EPM2A, ANKRD18A, CCNL1, CCNB1, ACY1, RAPGEF3, CDKN2C, ZNF799, ZFYVE16, DCLRE1C, ZBTB35, PDSS2, MED1, CRIP3, TRMT1, TMEM161A,
RBM45, LSM2, TMPRSS9, TBX6, RETREG2, H4C3, FMNL3, CNPPD1, C3, ARID2, PHF1, EIF3CL, EIF3C, PIAS1, DDX18, MRPL40, HIRA, COX16, CYCS, COG7, FAABTP, KHDRBS1, PGRMC2, TINF2, RILPL1,
PROCA1, MVB12A, COPS7A, CCNA2, RIOX1, HBS1L, CENPF, TEX14, RAD51C, PTRHD1, CENPO, ARL6IP1, TRA2B, SMPDL3A, H3-3B, PMS2, MSH5, MED31, DHRS2, C17orf100, ATP7B, ALG11, AIMP2, SLC27A4, POLR1B,
DRG2, TPRKB, SGSM1, EIF5A2, ZNF423, ZNF264, ZNF219, UQCRQ, TCAF1, RBM17, MFF, GDF9, ESYT3, USP14, SBNO2, CMTR2, ACSM1, LMCD1, FADD, NDUFAF5, LRR1, ESF1, DHRS13, CYP17A1, WDR35,
TASOR, STEAP2, AP3B1, ZC3H15, PNN, MBNL1, GAMT, F2, BACC1, AJUBA, NAGA, FRMD3, ZCWPW1, TPD52L2, PRUNE1, MINDY1, MEPCE, LDAH, CYREN, ZBTB3, LDHA, EPB41L4B, DHRS4L2, PRLR, FOXK2,
ZNF579, ZNF292, RUVBL1, RPIA, NEK2, EEFSEC, CTR9, XYLB, MMAA, SP5, SLC25A13, HSD17B12, CBX1, ATP5MC2, RPL37A, INTS5, C9orf40, SLC25A16, KANSL3, VARS1, PSMD4, NANS, EBPL, SPC24, PGLYRP2,
ERLIN2, BIRC5, TTLL4, HAGH, GINS1, FAM156B, FAM156A, CLK1, ZNF582, SIRT1, ING4, HUS1, AP3S2, UIMC1, RNF183, COX20, ALKBH3, SHQ1, KCTD9, CWC25, CDCA2, ALG1, PTPA, CRAT, ZNF589,
PRKACA, EIF2D, OSBPL8, HADHB, HADHA, ENTPD8, COQ7, BRAP, ACAD10, KDSR, HES4, HAT1, CAMTA2, ZSCAN25, YIF1B, RNF19A, L1CAM, HSPE1-MOB4, HSPE1, HSPD1, CERS6, BHLHA15, RAPGEF6, PIGH, SCAF11,
RBKS, MTF2, LACC1, IRF9, DCAF10, CCDC122, C2CD5, BCL7B, BABAM2, BAAT, TRIM44, SLCO4C1, SLC25A15, SEPTIN9, FANCL, DHX15, C17orf75, UBE2C, SCLT1, NDUFAF1, GPSM2, C4orf33, AGT, SGK2, TBC1D22A,
SDHAF3, ATP9B, TAP2, PEX3, ADAT2, SMN2, SMN1, MLLT1, GALK1, C6orf136, PPM1D, PODXL2, DYNC2I1, DNAJC11, BMP4, SPAST, FAM177A1, SMIM26, SLC39A13, PAWR, STK10, SLC16A1, SAYSD1, METTL2A, SNIP1,
MANBAL, H4C15, H4C14, GNPDA2, EZH2, CISD1, BBS5, PIP4P1, SOCS3, PKP4, IFT70A, STAG1, KAT5, ZNHIT1, SNUPN, PLOD3, NELFCD, CIMIP6, TCERG1, SUPT20H, DDX19B, ABCD3, SOWAHC, SEPTIN10, CRK,
CCDC66, ZNF337, ZFPM1, UCP2, STK17A, SOAT2, MBLAC1, SNRPB2, GLRA1, DDX1, PUS7L, PLS1, IRAK4, CTPS1, SLC36A1, SLC35A5, SCAPER, NOL11, KPTN, GAB1, FAM167B, ATG3, VNN3P, UPP1, ATR,
WIPI2, SUCLA2, SNX5, OS9, NFATC3, MGME1, CCDC42, ALKBH2, SPTY2D1, MBIP, FUS, ZNF420, ZKSCAN2, SUN2, PC, IL32, TRIP4, TMX4, HSPA6, ZSCAN12, PCK1, NAT8, BHMT2, ATP13A1, SRP19,
SAXO1, RRAGA, RANBP9, CYB5R3, UBA52, SETD1A, RFC2, TDP2, SERPINB9, FBXO48, CAPZB, APLF, AGBL3, ACOT13, UBOX5, SLC35B3, KIAA1586, FASTKD5, SNAP29, PI4KA, METTL5, CPOX, ZNF443, TMEM216, RPL18A,
DNPEP, DEF8, HAUS4, FAM8A1, WFDC3, TMEM242, PNPLA6, NFE2L2, DNTTIP1, CEP126, AKTIP, UTS2R, SPRYD7, BCAS4, TFB1M, HLTF, ESYT2, ELOVL3, PTPRS, CDC73, ZNF410, RPS7, MTERF1, MRPL44, FBXL19,
PPIG, NPPB, GZF1, GAS2L1, FAM47E-STBD1, FAM47E, ARFGEF2, ZNF780A, THUMPD1, NBEAL1, MBNL3, GUK1, ECT2, ALDH9A1, TMA16, THADA, SGO2, NFU1, MRPL39, LOC101928764, ARHGEF12, AP2A2, STAT1, EPHA10, ELK3,
DNMT3A, CDK11B, ATP6V0E1, TMEM106B, TBC1D25, STK4, SNX17, SAMD8, LPIN2, HDAC4, ELAVL1, EIF2B4, PDCL, FLNB, ZNF425, ZNF398, RIOK2, RIF1, HAL, COMMD1, CCT4, ARFGAP3, MMP15, LHFPL5, IPO13,
H4C8, TRIM40, THUMPD2, GART, FKBP9, C10orf88, SMARCC2, SH2B1, RAB2A, ATP5F1E, ZNF843, UQCC1, TCAIM, SERPINB6, RBL1, CTDP1, CCS, CCDC87, SHPK, PFDN4, MRPL3, CTNS, STAM2, PIGF, KIFC1,
IPO4, CRY1, CRIPT, SHF, RBBP9, ZNF165, TTC14, PFN4, NR6A1, INKA1, FAM228B, ETS2, STAT3, SPHK1, PELI1, MYH7B, GTF3C4, GSS, DDX31, TBC1D15, PDP2, VRK2, VPS37D, UBR7, PPP1R14B
